# Oligodendrocyte, Salivary gland

Organism: Homo sapiens
Source: CellMarker 2.0
Tissue: Salivary gland
Condition: normal

Marker genes (2):
- CNP (2',3'-cyclic nucleotide 3' phosphodiesterase): experiment (PMID 34125151)
- PLP1 (proteolipid protein 1): experiment (PMID 34125151)

Cell Ontology: CL:0000128
Papers: DIAPH1 Variants in Non-East Asian Patients With Sporadic Moyamoya Disease. JAMA neurology 2021 (PMID 34125151)
